PMC9871434-10120 2022 1360 MOESM3 ESM.xlsx-DEA Junnila 2010 PMID 19780053-DOWN In GC N 72
Homo sapiens, Enrichr library Rummagene signatures

Study: PMC9871434, PMID:19780053
Set type: gene sets mined from supplementary tables of open-access papers
Resource: https://rummagene.com/

Labelled down (66):
ABCC5, ABHD2, ADTRP, ALDH3A1, ANG, APOBEC1, ATP4A, CAPN13, CAPN9, CDS1, CLDN23, CMTM4, CYP2C18, DHCR24, DISP1, EEIG1, ELOVL6, ENTPD5, EPN3, FA2H, FBP1, FMO5, GPAT3, GSTA1, GSTA2,
GSTA3, GSTA5, IGSF9, IL1R2, LIPH, MACIR, MAL, MICALL1, MRAP2, MUC5AC, MUCL3, MYOC, NEDD4L, NOSTRIN, OASL, ODAM, PDIA2, PKIB, PLCE1, PLEKHJ1, RASEF, RASSF6, SCIN, SERINC2, SLC44A2,
SLC7A8, SLC9A1, SOSTDC1, SPTSSB, SST, SULT1C2, SYTL2, SYTL4, TMC4, TMEM125, TMEM171, TMPRSS2, VILL, VSIG1, VSIG2, XK
